# GOBP_EYE_PHOTORECEPTOR_CELL_DIFFERENTIATION

Organism: Mus musculus
Source: MSigDB 2026.2.Mm, GO biological process

eye photoreceptor cell differentiation

Members (64):
- Naglu (alpha-N-acetylglucosaminidase (Sanfilippo disease IIIB))
- Bbs10 (Bardet-Biedl syndrome 10)
- Mir96 (microRNA 96)
- Thy1 (thymus cell antigen 1, theta)
- Mir183 (microRNA 183)
- Th (tyrosine hydroxylase)
- Rpgrip1 (retinitis pigmentosa GTPase regulator interacting protein 1)
- Dscam (DS cell adhesion molecule)
- Ccdc66 (coiled-coil domain containing 66)
- Ndp (Norrie disease (pseudoglioma) (human))
- Samd11 (sterile alpha motif domain containing 11)
- Crb2 (crumbs family member 2)
- Mir124a-2 (microRNA 124a-2)
- Bbs4 (Bardet-Biedl syndrome 4)
- Rdh13 (retinol dehydrogenase 13 (all-trans and 9-cis))
- Cep290 (centrosomal protein 290)
- Pde6c (phosphodiesterase 6C, cGMP specific, cone, alpha prime)
- Gnat2 (G protein subunit alpha transducin 2)
- Fscn2 (fascin actin-bundling protein 2)
- Prom1 (prominin 1)
- Cnga3 (cyclic nucleotide gated channel alpha 3)
- Tulp1 (TUB like protein 1)
- Mir182 (microRNA 182)
- Ihh (Indian hedgehog)
- Ahi1 (Abelson helper integration site 1)
- Mir124a-1 (microRNA 124a-1)
- Rab37 (RAB37, member RAS oncogene family)
- Rp1 (retinitis pigmentosa 1 (human))
- Cfh (complement component factor h)
- Casz1 (castor zinc finger 1)
- Ttc8 (tetratricopeptide repeat domain 8)
- Pdgfb (platelet derived growth factor subunit B)
- Olfm3 (olfactomedin 3)
- Agtpbp1 (ATP/GTP binding protein 1)
- Gngt1 (guanine nucleotide binding protein (G protein), gamma transducing activity polypeptide 1)
- Alms1 (ALMS1, centrosome and basal body associated)
- Ptn (pleiotrophin)
- Vegfa (vascular endothelial growth factor A)
- Ntrk2 (neurotrophic tyrosine kinase, receptor, type 2)
- Sox8 (SRY (sex determining region Y)-box 8)
- Cabp4 (calcium binding protein 4)
- Prdm1 (PR domain containing 1, with ZNF domain)
- Gnat1 (G protein subunit alpha transducin 1)
- Prkci (protein kinase C, iota)
- Sox9 (SRY (sex determining region Y)-box 9)
- Sdk2 (sidekick cell adhesion molecule 2)
- Trpm1 (transient receptor potential cation channel, subfamily M, member 1)
- Ppp2r3a (protein phosphatase 2, regulatory subunit B'', alpha)
- Otx2 (orthodenticle homeobox 2)
- Mfrp (membrane frizzled-related protein)
- Dio3 (deiodinase, iodothyronine type III)
- Samd7 (sterile alpha motif domain containing 7)
- Hcn1 (hyperpolarization activated cyclic nucleotide gated potassium channel 1)
- Nrl (neural retina leucine zipper gene)
- Rorb (RAR-related orphan receptor beta)
- Bhlhe23 (basic helix-loop-helix family, member e23)
- Pax6 (paired box 6)
- Crb1 (crumbs family member 1, photoreceptor morphogenesis associated)
- Stat3 (signal transducer and activator of transcription 3)
- Rpgr (retinitis pigmentosa GTPase regulator)
- Nr2e3 (nuclear receptor subfamily 2, group E, member 3)
- Dzank1 (double zinc ribbon and ankyrin repeat domains 1)
- Rom1 (rod outer segment membrane protein 1)
- Slc4a7 (solute carrier family 4, sodium bicarbonate cotransporter, member 7)

Exact source: GO:0001754
